Fetal Development-L2-Placenta-Stromal Cells
Homo sapiens, Enrichr library Azimuth 2023

Set type: marker genes of a cell type
Resource: https://azimuth.hubmapconsortium.org/

Genes (9):
- AC011288.2
- BMP5 (bone morphogenetic protein 5)
- CNTN5 (contactin 5)
- COL6A2 (collagen type VI alpha 2 chain)
- HGF (hepatocyte growth factor)
- MEG3 (maternally expressed 3)
- PHACTR2 (phosphatase and actin regulator 2)
- PRLR (prolactin receptor)
- SLIT2 (slit guidance ligand 2)
